# SMARCA5 (SNF2 related chromatin remodeling ATPase 5)

Organism: Homo sapiens
Source: ChIP-Atlas target genes
Method: ChIP-seq peaks within 1 kb of the transcription start site, averaged over public experiments; at most 1,000 genes are listed

Genes ranked by mean peak score (1000):
FXN FZD1 CYRIB PEAK3 USP35 KCTD21 NLRX1 LRRC37A3 FAM220A KXD1 ZDHHC12 GTF2H4 PNPLA6 SPOCD1 SMARCC2 KPTN PGBD2 TCTN3 ZNF746 BCAS4 ZNF335 SEMA4B REX1BD KPNB1 SLC12A4
TPM4 PLAUR PSMD6 VPS36 PSMD9 HPD FCHO1 KDM3B GIPR DRAM1 LSM11 UBFD1 EARS2 SLC38A10 SPATA2 PDE4A MED23 ATP5MC2 TBX6 ADRM1 C16orf95 OSCAR NDUFA3 ZSCAN25 PGPEP1
COASY CDC25B SLC2A1 CLPB EHBP1L1 SLC29A3 ISOC2 POLR2J3 SSBP1 RPS29 CACNB3 SNX19 AHCY TKT S100A13 CHTOP CCDC59 NDUFS7 RBM17 UBE2L3 WDR38 CHST12 LUC7L2 FMC1-LUC7L2 TMEM170A
RBBP5 SPHK2 RPL18 DHRS13 STX16 MTHFSD SCAF8 VAV1 SWSAP1 MIB2 SNRNP25 POLR3K RFX7 CPPED1 NBEAL2 FZD2 EIF4A3 SLC35E2B TCAF2 DHX16 MYO18A AARS2 YJU2B RAB4B SF3A3
UQCR11 FAM167B ATMIN KLHL17 MTERF1 TRMT112 PRDX5 CACTIN PRMT1 MAPK1 TJP3 TRMT1 PKD2L2 PDE8A BRAP ACAD10 DDX42 CCDC47 CCDC144A RFX1 EIF3F POLM SETD1A MAST3 BPTF
MKNK2 NBN RBM47 DTX4 TNK2 FAM174C ACBD4 POLR3E GTPBP3 CFAP418 TMEM229B RHBDF1 ITGB3BP EFCAB7 DRG2 DEPDC5 PAFAH2 TFB1M GMFG DDX18 STRADA PFDN4 MRPS5 SMN2 SMN1
RPS14 VPS13D ALKBH7 SMG8 EIF2D PDLIM7 PIGO RAPGEF1 HNRNPH1 SEC16A C9orf163 SRGAP1 RBIS GTF2H2C_2 CCDC69 LRRC59 SPAG4 SEPTIN2 RSRP1 HDLBP RABGGTA VPS37D FAM133B RPS19 BCL6
SMCO4 CCDC116 PRAME MTFP1 SLC35B1 GORASP2 CDC42BPG TMEM80 DEAF1 PAXX ALKBH2 PRMT2 CCDC88C ANKRD54 EXOC2 SHFL ZBTB21 FBXO34 CCDC71 SLC25A20 RHBDL1 RELB SRRD HPS4 TPR
ODR4 KANSL1 ANKRD46 MISO1 GABPB2 GTF2H2C RNF7 RAB11B NUDT8 RBM45 PRRT3 R3HCC1 HDAC11 TMEM141 ZNF274 HDAC1 KCTD18 DNAJC11 PTPA CRAT ZDHHC24 BCL7B ACTN3 SCAND1 PDRG1
AP5B1 TSC1 GFI1B GTF2H2 PPA2 TINF2 ABCC5 MRPL39 BICD2 ORC5 MZF1 SYMPK TCF25 RPL26L1 EED MZT2A FAM227B DTWD1 P2RX6 PPP5C IRF2BP1 UTP3 ASB6 PRMT5 DNAJB12
ZNF425 ZNF398 SRCIN1 PARL GRPEL2 BEND3 TIPE1 ZCCHC14 CRKL MRPL42 CHD8 NME1-NME2 NME1 ANKAR POLR2D OAS2 XTBD1 CLK3 CDK9 MAPK1IP1L SLC25A25 NAIF1 DNPH1 HINT3 IPO9
CHD1L SMPD4 SLC39A13 MZT2B SOD2 ANXA11 ACAT2 RPLP0 TRAF6 SPRYD7 RAG1 SYNE3 ARL8B DCXR PCBP2 ATP6V0E2 TPD52L2 GPN3 FAM216A IL40 COMTD1 CNTRL POLR3B MIS12 FOXA3
DERL2 LPCAT4 TAMM41 PRKAB2 RINT1 TRAPPC9 POLG NAE1 NTAN1 VTA1 NMBR GDPD3 CLTC HSP90AB1 BRD7 ATAD2B SMIM8 C5 STARD10 PMPCB BNIP1 ARHGAP45 EFR3A EML3 TMEM9B
GTF2IRD2B NDUFAB1 COIL TYROBP ARID3A AP2A2 TRIP4 DPP9 ZNF839 CYP51A1 AP5S1 DPP8 H4C15 H4C14 PRMT3 CLTB SNRPE PKN3 METTL5 ACTR3C NUDT15 RPN2 ARID2 CBLL1 GFER
DCAF10 RRP1 PRPF18 ZNF786 LRIG2 MACROD1 VARS1 LRRC37B DCTN1 AP4E1 NMUR1 METTL14 ORC2 NEDD1 GMIP ARL2 ZNF212 VPS52 RPS18 GOT2 SNUPN CDK5RAP3 SPATA17 GPATCH2 SRXN1
KDELR1 DTWD2 LSM12 GSTA4 DAZAP2 LINGO1 FMC1 AURKAIP1 CCDC71L FCER2 LRP10 GMNN SUOX ELL TOX4 RAB2B ALG5 ZNF487 SEC24B RUFY2 PPIA NUTM1 NOP10 GLTPD2 ARHGAP22
VPS37C NCBP3 STK40 LCN8 CDC73 HLA-E SCFD1 POMGNT1 MAN2A2 TMEM179B NDUFA6 PPIL2 CDK5RAP1 DNAJC14 SH2B1 POLR2C AMZ2 ADAMTS14 CNBP TDRD7 NUDT14 KIAA1191 SERINC5 KLHL12 STUB1
LPIN3 H6PD ANP32E PHF19 RPS20 TEX261 PSMC5 HECTD1 FTSJ3 DOCK8 C9orf40 SFXN5 ZCCHC24 RPP14 NEMF HTD2 SNX17 EIF2B4 DYNC1LI2 PCBD2 OSM CRBN NDUFS3 KBTBD4 EIF3G
NCF1 GADD45B ANP32B ZNF391 PTK6 NFE2L2 CSDE1 TUFT1 SNX18 NICOL1 HMGN4 GRK6 SNX29 RNF146 ZNF165 ZCCHC4 CMIP TMEM248 MEGF8 DECR1 ADPRS ZBTB34 INTS8 LOC101928764 LRRD1
HAUS7 PYGO2 LOC101928120 ATG16L1 RPL5 MED13 STAG1 FUZ DHX8 TAF7 C15orf40 FAM110A ANKRD13C SIRT3 PSMD13 ALDH9A1 NSFL1C GCLM TEFM AJM1 ARHGEF1 THOC3 SUPT7L SLC4A1AP RGPD8
RGPD6 RGPD5 ZCWPW1 RHOF SLC60A2 MEPCE XXYLT1 RNF216 HAGHL CYP4V2 CCDC78 PRR5 PPFIBP2 ZNF843 RAC1 FHIP2A SBNO1 EEF2K RGL2 NRROS MTRNR2L2 LTA4H ANKRD52 VPS4A ATXN2L
ROM1 RHOT2 MIDN SNTB2 TMEM242 MRPS2 PIERCE1 SLC24A1 INTS14 CUL5 FRG1 TIGD1 TAF6L SRP9 PKMYT1 EIF4E2 TMEM37 RCCD1 NR1H2 TCIRG1 RPL32 PLK3 ASF1B DGAT1 PXK
PPP1R13L POP7 LRCH4 FBXO24 ZZEF1 PIGC CYB5D2 WDR70 STEAP1 GDPD1 MRPL38 RSAD1 STAT6 PPRC1 ZNF3 SLC25A16 GAMT FRA10AC1 CBX1 ABCB10 SLX1B SLX1A METTL26 BOLA2B BOLA2
BTG2 ATP5MJ NCKAP1L DCLRE1B AP4B1 ZBTB45 TSFM PPP6R3 NOP16 HIGD2A ZNF343 TIPARP ARAP1 TOMM20L POMK NARF IL2RB TPBGL TP53I3 TOR1AIP1 SRD5A3 NUS1 SNRPC IDE SGPL1
ESCO1 TAF10 MTF2 SORBS1 EFNA4 NSUN4 PCNT C21orf58 TIAL1 CIZ1 PBLD HNRNPH3 LEO1 CDK19 AP3S2 TIMM17A NIPSNAP2 RGS9 NCDN MT2A KIAA0319L SNIP1 NFYC IMMT AGBL3
RBM8A CAB39 C1orf115 TADA1 MRPS34 EME2 ATPAF1 ADARB1 SHROOM1 TSEN54 CASKIN2 SLC44A1 DPY19L4 CYP20A1 FZD4 NWD1 UBE2Q1 TMCC2 SPATC1L NUF2 KHDRBS3 B3GLCT NUCKS1 RAD54L2 RPL6
MOB3A IZUMO4 ELL2 REXO1 NRF1 CCDC77 KLHL20 ABCA3 POLR3A FBXL19 ZSWIM4 MST1 EPS15 DCT DCP1A EPB41L4B RWDD3 NDUFAF3 DALRD3 PIGW MYO19 WDR6 UBE4A MAP3K5 ERMP1
TOMM6 TOMM22 NLE1 PTPN11 CARM1 BCL2L13 ADCK5 CYBA ARL6IP1 OMA1 NCKIPSD DAB1 WASF2 RPL39L CTR9 POLR2H ILF2 RPL10A RRM2B PSMD3 NOL11 ATP8B3 DYNLT2B NCOA3 MTCL2
ZYX TOMM5 PDS5A BEGAIN TIA1 INPP5B DYNC2I2 COXFA4L3 MELTF RILPL1 FANCI FAAP20 CRK AKT2 UQCRC1 CLN6 NUP214 SDR39U1 PPAT PAICS NOL7 MRPL21 INTS7 IGHMBP2 DTL
COA3 CNTD1 CALM1 ABCA7 TOP3B TCHP MRPS15 MTF1 ECH1 SLC35E2A MRPS23 AQR WDR43 TRRAP SPACA9 DNAJC18 AK8 SYT17 DYRK4 PINK1 FDX1 TTC38 INKA2 DDX20 TRPC4AP
JAGN1 DPP4 NUDT17 NRSN2 GCFC2 EIF2S1 CLASRP ATP6V1D IQGAP2 TSLIG3B COMMD1 RAB8A PIM3 FOXK2 TVP23B SLC14A2 MRPL16 GRAMD1C DIAPH1 ASAP3 TATDN3 NSL1 DMAP1 THEM6 GALK1
COMMD2 TPGS1 UNC13D TAF5 ARF1 CRACR2A MTDH ANKRD39 AIM2 PITPNA DNMT3A ZZZ3 ZC3H6 PFDN1 GPR137 ADAM19 B9D1 SLC25A51 SAFB2 SAFB ZSWIM9 SMTN LIG1 PRPF3 KEAP1
DNAJB1 PPP1R7 PASK MICA GTF3C3 TSEN34 MBOAT7 PRR3 GNL1 NYAP1 NR1H3 ACP2 EPS8L1 PARD6A NICN1 EML2 BRPF3 ACD PPIL4 HDDC3 DEF6 TMEM259 PLEKHO2 C1QBP SGSM1
UBE2L6 ZNF184 EXOSC6 DGAT2 SMARCB1 PGLS FAM217B TPK1 GALT CARMIL2 ARFGEF2 TMBIM1 PPM1D MTIF2 DST ZNF764 SLC8B1 PSMG1 YEATS4 SLC27A4 PHAX LZTS3 APPBP2 ANKRD36 TTC31
RNLS PRPF38A ORC1 NR6A1 HS1BP3 CCDC142 FBXW8 ZWILCH ZFP64 RPL4 SMARCD1 PINX1 PAXBP1 DHX9 STX18 MAPK8IP3 KANSL3 BOLA2-SMG1P6 STX4 CEP192 ARFGAP2 WARS2 USP15 MRPL44 YARS2
CNOT6 NOTCH2NLA SELENOH NDUFB4 FITM2 DDX46 CLCC1 NINJ2 BCAR3 EPC1 CASC3 MIIP CNTNAP1 CCR10 UTP25 TUFM OR2L13 MGRN1 DUS3L DDX1 BAG6 ANKRD36B TCFL5 SH2B2 PTPN2
FAM162A MIX23 MPND DTD1 SRF TIMM10 PRKCD LTBP2 FGGY MTRES1 PPM1F NCEH1 ERCC4 METTL2A FOXJ3 CCZ1B TCEA2 ARPC3 ZKSCAN2 UCP2 DAZAP1 IL21R EVA1B PLIN3 PIEZO1
HNRNPDL GOSR1 ENOPH1 ACTA2 KDM5A DEF8 URGCP UBE2D4 THOC1 PSTK MDP1 RARS1 CEP135 CCDC107 STK10 NECAP2 NDUFAF1 KCTD14 FASN NOM1 ZNF579 NDST2 NCR2 ERAP1 DIP2B
ARK2N LDLRAP1 FKBP8 ELMOD2 CHMP7 USP22 THBS3 PRCP MTX1 FABP6 DDIAS SNAPC5 CNEP1R1 WNT2B RRP9 PARP3 COL1A1 ZFYVE9 TPM1 RFX3 FBXO4 ERCC6L2 API5 NSMCE4A CCDC22
TTC9C RABIF PXYLP1 HNRNPUL2 AJUBA RIF1 ZNF250 CTNNB1 RAD51D TMTC2 SSNA1 OPA3 FUBP1 ELP5 DNAJB4 CTDNEP1 CCT4 CCNC ANAPC2 ACCS TSEN15 NGDN MKS1 COPS4 DNAAF3
